# Human cosavirus D VP3

Organism: Homo sapiens
Source: Enrichr library Virus-Host PPI P-HIPSTer 2020
Set type: human proteins that interact, or are predicted to interact, with a virus or viral protein
Resource: http://phipster.org/

Genes (31):
ICAM1 B2M SRC YWHAH NPM1 CSNK2A1 LILRB1 BRCA1 APP LILRB2 GRB2 FN1 TERF2 YWHAZ BAG3 YWHAE CD55 SFN ARHGEF4 YWHAQ ATM STAT3 YWHAB VCAM1 EP300
FLNA YWHAG SUMO2 STAT1 ELAVL1 PFAS
